Organism: Schizosaccharomyces pombe
Source: PomBase single-locus phenotype annotations

Genes whose perturbation gives this phenotype (2):
- atf1 (Atf-CREB family transcription factor Atf1): atf1delta (deletion, cell growth assay) PMID:9585505
- pma1 (P3-type proton ATPase Pma1): pma1-1 (amino_acid_mutation, Not assayed or wild type, cell growth assay) PMID:2832071

Phenotype: normal growth on anisomycin
A phenotype in which vegetative cell population growth is normal (i.e. indistinguishable from wild type) in a medium containing anisomycin.
Identifier: FYPO:0001241
Synonyms: normal cell population growth in presence of anisomycin; normal cell population growth on anisomycin; normal vegetative cell population growth on anisomycin
Parent terms: is a normal vegetative cell population growth
